microRNA set: CXCL13
Species: Homo sapiens
Database: miEAA, miRTarBase mature

microRNAs (1):
- hsa-miR-26b-5p
